Transcription factor: PRDM13 (PR/SET domain 13)
Species: Homo sapiens
Database: ChEA3 tissue library, cervix
Content: genes co-expressed with the factor in samples of this tissue

Co-expressed genes (300):
HMGCLL1, RP11-495P10.9, RP11-1252D15.1, MAGEA11, GABRG1, RP11-452G18.2, ZNF385B, EIF4A1P10, CLYBL, LYLDT1, CTD-2108O9.4, PCDHB12, AMBP, PSPHP1, ARL2-SNX15, TPT1P8, RPSAP44, C1GALT1C1L, FBXO4, RP11-493L12.6, ASNS, AL022344.2, HAX1, RP3-407E4.2, SEPTIN14P8,
CLPSL2, ARL13A, RP1-37N7.5, BX842568.2, CKS1B, STAC, AL772307.1, PLPPR4, FARSB, TAF7L, PCDHB15, ABCC6P2, LTAP1, RPL23AP94, RP3-341D10.1, EPHA6, POGLUT2, NOX1, EPHA7, AKR1C7P, PCDHB8, PSPH, CPE, CTC-575D19.1, TUSC3,
RP11-514O12.4, KCNU1, C8orf88, CSAG2, TRBV26OR9-2, EEF1B2, GNAT2, HADH, SUCLG1, RNF182, CH17-140K24.5, PSAT1, ME1, AC108463.2, HBE1, RP11-187C18.3, ADAMTS8, AC000041.8, RP11-208G20.2, CLGN, RP11-21I4.3, SNURF, TMEM106C, OR2B6, SLC16A14,
SEL1L3, GINS2, AC006539.6, RP11-475I24.1, LGI3, COQ3, LPL, DPPA2, CCNB1IP1, RAB31, RPL9P8, RNF212, RP11-927P21.11, RPS3A, TRIAP1, NQO1, ERGIC3, ADAMTS3, RP11-371A22.1, XKRX, YARS1, TRBV26, VPS45, WDR72, HNRNPA1P4,
PRKAG1, SNAPIN, P4HA3, AC012512.1, AHCYP8, VCX, AIF1L, ADGRF5P1, EIF4A1P2, BOD1, AC007318.5, ART2P, LYPD6B, RTN4IP1, RP13-1032I1.10, GTF3A, UQCRC2, VIPAS39, XPOTP1, HSD17B4, CCDC25, PRTFDC1, HAUS4, ARHGEF33, NIF3L1,
RP11-895M11.2, ATIC, RP11-501C14.7, XPO7, PLA2G4A, AC016142.1, AC104981.1, AL133335.1, DNAJC1, MYO5BP2, KLHL41, KB-1027C11.4, ASB13, PITHD1, RP11-374M1.7, CH17-8C20.4, IMMP2L, HORMAD1, BZW2, OR8S1, RPL5, HINT1, CDC23, ATPAF1, PPIC,
INTS9, SARS1, ALKBH3, TRIM16L, UTP4, DKC1, GOT1, SNRPGP10, PRAF2, ARV1, LCMT1, RP11-583F2.6, ACAA2, C8orf33, OXCT1, RP11-298I3.5, UQCRFS1, AMTN, AC000041.10, RP11-136G2.1, OR1F1, SLC4A4, OR7E148P, PPP2R2A, ILF2,
RP11-598P20.5, PCDHB10, RP11-143E21.1, PDHB, MRPL9, NKX3-2, PMVK, HSPD1, ASS1, RP13-401N8.3, PSMG1, JTB, TIMP4, SLC25A3, RP11-589B3.7, SF3A3, RP11-111F5.2, CHCHD3, POLR3C, NAA11, AC226119.4, SLC25A13, CGREF1, MAIP1, TMEM38A,
PSMD5, RP11-252O18.3, RP11-393K12.4, MSRB2, TMEM183A, PRADC1, GMPR2, MTHFD2, TBCE, EMC7, RFC2, CDK4, ERVV-1, RP11-1281K21.3, TSEN15, DPH3P1, RP11-603J24.9, CIMIP2C, RPA1, RP11-1319K7.1, RP11-195E2.2, PPIA, CNOT7, RP11-109L13.1, RP11-261C10.8,
NNT, SEC11A, ISCA1P4, ROPN1B, CRIP3, BP-21201H5.1, NPR3, STYXL1, MKRN2, RFX5, NME1-NME2, CCDC34, DAP3, F8A3, ORC5, PBK, PEX11B, NFU1, WDR12, H2AZ2, MCM6, CHCHD2P4, CYP4F33P, KLHL13, PSMC1P5,
IDH1, PPDPFL, CSAG3, FH, MTRNR2L2, RP11-15J10.1, RP11-27I1.6, ELP2, ASB9, PITPNC1, GTF3C3, ENPP7P9, GNL3LP1, HMGN1P11, RP11-162P23.2, DBNDD2, PIR, MTCH2, CTD-2651B20.4, RP11-321C24.4, PPIAP20, ALG8, RP11-137J7.3, NDRG3, MT-CO2,
SLC35B4, RP11-69L16.6, FGF19, CTD-2138O14.1, SLC25A5, PNO1, PARK7, PTDSS1, POU2AF2, AC254944.1, CMBL, PHGDH, RPS27, SLC31A1, PAICS, NDUFS1, COPS6, IFI27L1, UNG, RPL39, COPS3, HDDC2, GLRB, CDC25C, NRSN2
